Set: atp1a3
Species: Homo sapiens
Database: Harmonizome dataset GeneRIF Biological Term Annotations
Description: ATPase, Na+/K+ transporting, alpha 3 polypeptide. The protein encoded by this gene belongs to the family of P-type cation transport ATPases, and to the subfamily of Na+/K+ -ATPases. Na+/K+ -ATPase is an integral membrane protein responsible for establishing and maintaining the electrochemical gradients of Na and K ions across the plasma membrane. These gradients are essential for osmoregulation, for sodium-coupled transport of a variety of organic and inorganic molecules, and for electrical excitability of nerve and muscle. This enzyme is composed of two subunits, a large catalytic subunit (alpha) and a smaller glycoprotein subunit (beta). The catalytic subunit of Na+/K+ -ATPase is encoded by multiple genes. This gene encodes an alpha 3 subunit. Alternatively spliced transcript variants encoding different isoforms have been found for this gene. [provided by RefSeq, Jan 2012] (NCBI Entrez Gene Database, 478)
Set type: biological term
Association: gene-biological term associations from literature-supported statements describing functions of genes
Measurement: association by literature curation

Genes (5):
- ATP1A3 (ATPase Na+/K+ transporting subunit alpha 3)
- ATP1B2 (ATPase Na+/K+ transporting subunit beta 2)
- NFYB (nuclear transcription factor Y subunit beta)
- RS1 (retinoschisin 1)
- SP1 (Sp1 transcription factor)
